TG(16:0/20:4(8Z,11Z,14Z,17Z)/22:6(4Z,7Z,10Z,13Z,16Z,19Z))
Homo sapiens, Harmonizome dataset HMDB Metabolites of Enzymes

Link: http://www.hmdb.ca/metabolites/HMDB44555
Set type: metabolite
Association: protein-metabolite associations by manual literature curation
Measurement: association by literature curation

Genes (34):
APOA1, APOA4, APOA5, APOB, APOC3, APOE, CD36, CEL, CES1, CETP, CPT1A, CPT1B, CPT2, DGAT1, DGAT2, LIPA, LIPC, LIPE, LIPF, LIPG, LPL, MGLL, MOGAT1, MOGAT2, MOGAT3,
MTTP, P4HB, PLB1, PNLIP, PNLIPRP1, PNLIPRP2, PNPLA3, PNPLA4, SLC27A1
